Organism: Xenopus tropicalis
Source: Gene Ontology annotations
Aspect: biological process
Evidence codes: IBA biological aspect of ancestor

Genes annotated directly: involved in, IBA (9):
cpq lvrn enpep erap1 lta4h trhde ide npepps anpep

Further genes annotated to more specific terms (1):
lnpep

GO term: peptide catabolic process
The chemical reactions and pathways resulting in the breakdown of peptides, compounds of 2 or more (but usually less than 100) amino acids where the alpha carboxyl group of one is bound to the alpha amino group of another.
Identifier: GO:0043171
Synonyms: peptide breakdown; peptide catabolism; peptide degradation
Parent terms: is a peptide metabolic process; is a catabolic process
Child terms with annotated genes: neuropeptide catabolic process (1)
